aortic dissection
Mus musculus, Mouse Genome Informatics, Mammalian Phenotype annotations of single-gene genotypes

a pathologic process, characterized by splitting of the media layer of the aorta, which leads to formation of a dissecting aneurysm

Identifier: MP:0004044
Parent terms: is a abnormal aorta morphology

Genes whose perturbation gives this phenotype (9):
- Col1a1 (collagen, type I, alpha 1): Col1a1<tm1Bst>/Col1a1<tm1Bst> PMID:14630726
- Col3a1 (collagen, type III, alpha 1): Col3a1<m1Lsmi>/Col3a1<+> PMID:21071432
- Fbn1 (fibrillin 1): Fbn1<tm1Rmz>/Fbn1<tm1Rmz> PMID:9326947; Fbn1<tm1Hcd>/Fbn1<tm1Hcd> PMID:15546004
- Mus81 (MUS81 structure-specific endonuclease subunit): Mus81<tm1Esse>/Mus81<tm1Esse> PMID:17293478
- Npr1 (natriuretic peptide receptor 1): Npr1<tm1Mae>/Npr1<tm1Mae> PMID:9405681
- Pkd1 (polycystin 1, transient receptor potential channel interacting): Pkd1<tm1Djmp>/Pkd1<tm1Djmp> PMID:15496422
- Plod1 (procollagen-lysine, 2-oxoglutarate 5-dioxygenase 1): Plod1<tm1Soin>/Plod1<tm1Soin> PMID:17197443
- Tgfbr1 (transforming growth factor, beta receptor I): Tgfbr1<tm1.1Hcd>/Tgfbr1<+> PMID:24355923
- Tgfbr2 (transforming growth factor, beta receptor II): Tgfbr2<tm1.1Hcd>/Tgfbr2<+> PMID:24355923
